ZBTB26 (zinc finger and BTB domain containing 26)
Homo sapiens, ChEA3 tissue library, cervix

Content: genes co-expressed with the factor in samples of this tissue

Co-expressed genes (300):
KLHL31, RANBP6, RP11-573D15.1, HNRNPA1P16, EPM2AIP1, ZFP62, FBXO22, KHDC4, ZNF594, RBAK, AC002310.10, FUBP1, MTX3, PTAR1, RNPC3, LUC7L3, XRCC2, RPL6P9, CPSF6, RANBP3L, PNN, ZNF207, TCERG1, RP11-480G7.2, GGTA2P,
RBM12B, CTAGE7P, CPB2, ZRANB2, PURB, PHOSPHO2, ZNF248, NEU3, ZBTB33, CTC-360J11.4, ZC3H11A, ZDHHC23, RLIM, ARGLU1, MRPL15P1, DENND11, SRSF1, RBM26, RP11-562I5.1, PRPF39, CCNYL2, ALG10B, EDDM3B, ZNF678, ZBED5,
CHML, TRIM52, ZNF572, TRMT13, MTERF2, ZBTB5, PLPP6, U2SURP, KITLG, ZNF300, ZNF121, ZBED8, ATOH7, PFN4, ADAT2, CRKL, PAXBP1, XPO4, PNISR, DNM1L, UQCC5, DIO2, SLC16A6P1, MEMO1P1, CCDC54,
RHEBP2, RP11-577H5.1, RNF169, CCT6A3P, AC024937.6, CAPRIN2, ZNF749, PTCD3, ETAA1, PLEKHA8, SETD6, DHX15, CDCA7, AC013267.1, DDX17, VWDE, LRRC46, ZGRF1, RP5-882O7.4, FBXO9, SLF1, SRSF11, TMX2P1, CCAR1, USP45,
PTPDC1, PANK3, TTC14, OTUD3, RP11-631M21.7, PRP4K, RP11-673D15.9, PRKAB2, NKTR, PTP4A2P1, TEX2, ANAPC4, METTL3, AHSA2P, SLC5A3, UBA5, DYNLT2, ZKSCAN8, ATP5F1AP10, NR2C1, ZNF816-ZNF321P, FAM185BP, ACAD11, RP11-192M23.1, NTAN1P2,
PIGW, HNRNPDL, WDR35, FAM76B, BRWD1, TARBP1, RP11-467H10.1, FBXO43, MAT2A, RP11-141C7.3, RBMXL1, SLC25A36, SAGE1, SDCBPP2, MBLAC2, SEC22C, FAM185A, ZSCAN9, RP11-562I5.2, ANAPC5, TAS2R63P, PDCD2, GAPDHP15, RP11-266L9.3, SNX13,
KLHL9, WDR11, RAG2, JRKL, LRRC58, METTL4, ZNF37A, OR10AD1, CH17-258A22.4, ATL2, TPP2, VN2R17P, TIA1, CDC7, CEP295, MAGOH2P, CRYGS, RP11-474L23.3, EFCAB7, ZNF589, BBS10, ZMYM2, AC064850.4, ZNF451, PTPN4,
RPS3AP2, EZH2, FASTKD1, ZNF510, DMXL1, TLCD4-RWDD3, RMP64, SUB1P2, SCO1, SHOX2, FNBP4, TRAF5, MSANTD4, DGKE, PMS2P3, CMTM4, RPL7P17, GFM1, SACS, GUF1, RIMBP3C, AC024560.3, RBM45, ELK4, RP11-29H23.7,
ZNF189, ZNF449, MYSM1, XPO1, MRE11, ZNF680, CIAO1, DNA2, NUFIP2, NFE2L3P1, AC020915.2, MFSD8, ZNF621, TASOR2, LSM11, PRKD3, NBPF8, PRKAA2, PKN2, POLG2, GNL3, PDSS1P2, SLC11A2, SMAD5, GLT8D1,
ZFC3H1, CENPF, PRPF40A, FZD3, YTHDC2, AC011290.5, ANKRD10, TMTC4, NUDT13, NSMCE4A, CTAGE1, YOD1, CBX5P1, HNRNPU, RP11-1070B7.3, EEF1AKMT2, SIRT4, CREBZF, SUPT20H, HMGN1, AP000866.1, MRPS25, PAN2, THOC1, PDE4D,
PHIP, MPHOSPH9, REV1, TRMT61B, ZBTB34, AMIGO1, TLL1, RPL32P3, SLC35G1, GSTT2, ZBTB37, RP11-241F15.1, MKLN1, PDIK1L, CBR4, TAF1D, VPS13A, AC008155.2, PHF7, MLH3, LRP6, NAE1, GAPDHP76, NAPB, FAR1,
ZNF266, ZNF326, BIVM, MCM9, KPNA1, SMCO3, BTAF1, DUS4L, TAS2R20, CEP290, BUB3, SEC61A2, ACKR4, UBE2G2, PTCD2, VCPIP1, ZKSCAN8P1, EEF1DP5, SENP6, ZNF12, RP11-777F6.3, RP11-619A10.1, ZNF655, ZZZ3, RBM6
